Organism: Candidozyma auris
Source: Gene Ontology annotations
Aspect: molecular function
Evidence codes: IEA electronic annotation

Genes annotated directly (1):
- B9J08_004991: enables, IEA

Further genes annotated to more specific terms (1):
B9J08_002908

GO term: pre-mRNA binding
Binding to a pre-messenger RNA (pre-mRNA), an intermediate molecule between DNA and protein that may contain introns and, at least in part, encodes one or more proteins. Introns are removed from pre-mRNA to form a mRNA molecule.
Identifier: GO:0036002
Parent terms: is a RNA binding
Child terms with annotated genes: pre-mRNA 3'-splice site binding (1)
